GO term: positive regulation of autophagy
Species: Drosophila melanogaster
Database: Gene Ontology annotations
Description: Any process that activates, maintains or increases the rate of autophagy. Autophagy is the process in which cells digest parts of their own cytoplasm.
Identifier: GO:0010508
Parent terms: is a positive regulation of catabolic process; is a regulation of autophagy
Regulates: positively regulates autophagy
Child terms with annotated genes: positive regulation of macroautophagy (46); positive regulation of autophagy of mitochondrion (13)
Aspect: biological process
Evidence codes: IBA biological aspect of ancestor; IDA direct assay; IMP mutant phenotype

Genes annotated directly (18):
- AP-2alpha (Adaptor Protein complex 2, alpha subunit): involved in, IMP PMID:26924690
- shi (shibire): involved in, IMP PMID:26924690
- Dcp-1 (Death caspase-1): involved in, IDA PMID:20100334; IDA PMID:24862573
- mio (missing oocyte): involved in, IMP PMID:27166823
- Fer2 (48 related 2): involved in, IMP PMID:29529025
- Traf6 (TNF-receptor-associated factor 6): involved in, IMP PMID:24374193
- PEK (pancreatic eIF-2alpha kinase): involved in, IMP PMID:23950728
- SNF4Agamma (SNF4/AMP-activated protein kinase gamma subunit): involved in, IMP PMID:18285699
- AP-1-2beta (Adaptor Protein complex 1/2, beta subunit): involved in, IMP PMID:26924690
- Chc (Clathrin heavy chain): involved in, IMP PMID:26924690
- foxo (forkhead box, sub-group O): involved in, IMP PMID:29529025
- synr (sayonara): acts upstream of, IMP PMID:36727601
- Lerp (lysosomal enzyme receptor protein): involved in, IMP PMID:26405051
- Nup44A (Nucleoporin at 44A): involved in, IMP PMID:27166823
- hep (hemipterous): acts upstream of, IMP PMID:19540338
- Toll-7 (Toll-7): involved in, IMP PMID:22464169
- Pdzd8 (PDZ domain containing 8): involved in, IDA PMID:40156832
- bsk (basket): acts upstream of, IMP PMID:19540338

Genes annotated directly: involved in, IBA (4):
Nprl3, AMPKalpha, Iml1, Svip

Further genes annotated to more specific terms (43):
Aduk Atg7 Buffy CanA1 CG12541 CG33143 CG6878 Debcl fbl gig hid hpo Hsp67Bc Miga Mitf mts ntc p53 park Pink1 Pp2A-29B Pten Ptpmeg2 Rab21 Rab3GAP1
Rheb S6k Sbf Sesn sima Sod1 Sod2 srp Sting Synj Traf-like Tsc1 tty Ubc6 wdb Wdr24 wrd wts
